Organism: Mus musculus
Source: MSigDB 2026.2.Mm, Mammalian Phenotype Ontology

Members (22):
Add2 Ank1 Dmtn Epor Exoc6 Heph Ireb2 Jak2 Nfe2 Ppp1r15a Prdx1 Prkab1 Prkag1 Rhbdf1 Slc11a2 Slc12a4 Slc4a1 Slfn14 Spta1 Sptb Tfrc Tmprss6

Set: MP_MICROCYTOSIS
the presence of unusually small erythrocytes in the circulating blood
Exact source: MP:0002813
